Organism: Gallus gallus
Source: miEAA, miRBase Chromosomes mature

microRNAs (1):
gga-miR-124b

microRNA set: AADN04018142.1
